Organism: Saccharomyces cerevisiae S288C
Source: Gene Ontology annotations
Aspect: biological process
Evidence codes: IMP mutant phenotype

Genes annotated directly (1):
- ASH1 (DNA-binding transcription repressor ASH1): involved in, IMP PMID:8625408; IMP PMID:8625409

GO term: negative regulation of mating type switching
Any process that stops, prevents, or reduces the frequency, rate or extent of mating type switching.
Identifier: GO:0031495
Synonyms: down regulation of mating type switching; down-regulation of mating type switching; downregulation of mating type switching
Parent terms: is a regulation of mating type switching; is a negative regulation of developmental process; is a negative regulation of reproductive process
Regulates: negatively regulates mating type switching
